Phenotype: DNA-templated transcription
Species: Danio rerio
Database: ZFIN single-gene phenotypes, by affected structure or process
Description: The synthesis of an RNA transcript from a DNA template.
Identifier: GO:0006351
Synonyms: DNA-dependent transcription; transcription, DNA-dependent; transcription, DNA-templated
Parent terms: is a RNA biosynthetic process; part of gene expression
Child terms with annotated genes: rRNA transcription (7); tRNA transcription (1)
Aspect: biological process

Genes whose perturbation gives this phenotype (1):
- ssrp1a (structure specific recognition protein 1a): (decreased occurrence) ssrp1a<s819/s819>; s854Tg ZDB-PUB-130408-7

Further genes annotated to more specific terms (8):
ddx11, nucleolin, polr1a, polr1c, polr1d, polr3b, rad21a, smc3
